# GO0090279 regulation of calcium ion import

Organism: Homo sapiens
Source: miEAA, miRWalk GO mature

microRNAs (18):
hsa-let-7d-5p, hsa-miR-106b-5p, hsa-miR-1226-3p, hsa-miR-124-3p, hsa-miR-155-5p, hsa-miR-17-5p, hsa-miR-200a-3p, hsa-miR-21-5p, hsa-miR-214-3p, hsa-miR-221-3p, hsa-miR-26b-5p, hsa-miR-30a-5p, hsa-miR-331-3p, hsa-miR-34a-5p, hsa-miR-484, hsa-miR-532-3p, hsa-miR-744-5p, hsa-miR-93-5p
